Organism: Candida tropicalis MYA-3404
Source: Gene Ontology annotations
Aspect: molecular function
Evidence codes: IEA electronic annotation

Genes annotated directly: enables, IEA (4):
- AMO1 (Amo1p)
- AMO2 (Amo2p)
- FESUR1 (Fesur1p)
- NUC2 (Nuc2p)

GO term: quinone binding
Binding to a quinone, any member of a class of diketones derivable from aromatic compounds by conversion of two CH groups into CO groups with any necessary rearrangement of double bonds.
Identifier: GO:0048038
Parent terms: is a small molecule binding
